# CNOT6

Organism: Homo sapiens
Source: miEAA, NPInter mature

microRNAs (37):
hsa-miR-2052, hsa-miR-4295, hsa-miR-382-5p, hsa-miR-320c, hsa-miR-492, hsa-miR-346, hsa-miR-4299, hsa-miR-3666, hsa-miR-6893-3p, hsa-miR-183-3p, hsa-miR-219a-5p, hsa-miR-320d, hsa-miR-636, hsa-miR-668-3p, hsa-miR-339-5p, hsa-miR-1266-5p, hsa-miR-18b-3p, hsa-miR-4429, hsa-miR-4328, hsa-miR-330-3p, hsa-miR-301b-3p, hsa-miR-4782-5p, hsa-miR-125b-2-3p, hsa-miR-301a-3p, hsa-miR-744-3p,
hsa-miR-146a-3p, hsa-miR-454-3p, hsa-miR-130a-3p, hsa-miR-130b-3p, hsa-miR-106b-3p, hsa-miR-548u, hsa-miR-513b-5p, hsa-miR-18a-3p, hsa-miR-769-3p, hsa-miR-320b, hsa-miR-503-3p, hsa-miR-3065-3p
